medulloblastoma cell
Homo sapiens, TISSUES (Jensen lab), knowledge channel; confidence from 1 to 5

A cell of a malignant, highly radiosensitive cerebellar tumor composed of undifferentiated neuroglial cells.

Identifier: BTO:0001757
Parent terms: is a glioma cell
Aspect: BrendaTissueOBO

Genes annotated directly: confidence 4, UniProtKB-RC (7):
ELAVL2 CIZ1 MACROH2A1 JKAMP SRRM4 ZIC4 BAP1
